# CSTF3-DT

Organism: Homo sapiens
Source: Enrichr library lncHUB lncRNA Co-Expression
Set type: genes whose expression correlates most with the named gene across public RNA-seq samples
Resource: https://amp.pharm.mssm.edu/lnchub/

Genes (100):
ADGRE2, ANKLE1, ARL17A, ARRDC5, ATAD5, ATG16L2, ATP8B4, BAHCC1, BIN2, BTBD18, BTK, C11orf21, C16orf54, CARD8, CASP2, CCDC200, CCDC62, CD33, CD38, CD69, CD96, CDK6, CELF2, CERKL, CNTRL,
DOCK2, DOCK8, DOK3, EBLN2, FAM117A, FAM186B, FAM78A, FLT3, GAB3, GAPT, GOLGA8H, GOLGA8K, GOLGA8N, GOLGA8O, GOLGA8Q, GOLGA8R, GOLGA8T, GPR174, HEMGN, HSF5, HSH2D, IKZF1, INPP5D, IRGM, ITGA4,
LAIR1, LAT2, LINGO3, LRRC37B, LYL1, MACROH2A1, MIS18BP1, MPHOSPH9, NCKAP1L, NFE2, NLRC3, NPIPB5, NPIPB8, NPIPB9, NUTM2G, P2RY8, PARVG, PIK3R6, PLCB2, POLG2, PRAM1, PRKCB, PTPN7, RAB37, RASGRP2,
RCSD1, RGS18, RNF220, S100PBP, S100Z, SEC31B, SEPTIN6, SLC22A16, SPDYE17, SPDYE3, SPDYE8, SPDYE9, SPN, SPNS3, TCEANC2, TEC, TESPA1, TEX52, TMEM71, TSPAN32, TSSK4, TTC24, ZNF169, ZNF660, ZNF70
